Organism: Homo sapiens
Source: Harmonizome dataset CTD Gene-Disease Associations
Set type: disease
Association: gene-disease associations by manual literature curation
Measurement: association by literature curation

Genes (1645):
KDM1A, MAT1A, IL13, MAPK6, KCNK1, LDLR, HSPB1, HMOX1, MMP9, ZFP36, COL2A1, OVAAL, PTGS2, RLN3, TGFB1, HIF1A, OGG1, TCF7L2, AKT1, NFE2L2, PIK3CA, IL9, PRG4, CCND1, GLP1R,
IL6, TNF, CAT, CDKN1A, CASP3, TP53, BCL2, JUN, BAX, CCL2, FOS, MYC, CYP1A1, GSR, IL1B, RELA, NQO1, PCNA, VEGFA, MAPK1, CXCL8, VCAM1, CASP9, IFNG, IGF1,
NOS2, MAPK3, SOD1, NFKB1, SOD2, IL10, EGR1, NFKBIA, IL1A, CXCL10, GSTP1, CXCL1, ICAM1, EGFR, PPARG, CYP2E1, CTNNB1, IL4, IGFBP3, HSPA5, CCNB1, DDIT3, GCLC, SPP1, SERPINE1,
GSTM1, CASP8, TXNRD1, ATF3, NR3C1, BCL2L1, FAS, CXCL2, CDKN1B, MAPK8, CYP1A2, NOS3, EPHX1, GSK3B, DUSP1, CCNA2, GSTA2, CYP1B1, ABCC2, FN1, MAPK14, PARP1, CCN2, COL1A1, CDK2,
ODC1, GADD45A, GPX1, FOSL1, CDK1, HSPA1A, AGT, CCNE1, GJA1, XDH, VIM, TIMP1, CDK4, CD14, IGF1R, CCL5, MMP2, MKI67, ALB, CYCS, TFRC, LPL, IL2, CEBPB, JUNB,
POR, SULT1A1, BAD, ALDH1A1, ABCC3, MPO, CYP3A4, MDM2, CSF2, IGFBP1, NR1I3, ABCB1, CD36, LEP, H2AX, CCNG1, GSTM2, AHR, STAT1, CLU, MMP3, CCL3, INHBA, CALR, CD44,
CRYAB, FABP4, CXCR4, STMN1, CDH1, IRF1, CCND2, EDN1, HSPD1, HSP90AA1, SREBF1, IGFBP2, HMGCS1, CYBA, STAT3, ABCC1, IL12B, G0S2, GSTA4, BIRC5, APP, GLUL, SLC3A2, RB1, GPX2,
CP, GPX3, ACTA2, ID2, TSC22D1, APOE, ALPL, FASLG, IER3, KRT8, NR1I2, TIMP3, CCND3, CREB1, CXCL12, ATF4, ESR1, TGFB2, GPT, AR, CAV1, HMGB2, AREG, FKBP5, MT1A,
GCLM, IRS1, XBP1, COL1A2, PDK4, ALDH2, CDC20, GDF15, BID, CASP7, PRKCA, GSTT1, PRLR, TK1, ASNS, PCK1, F3, PPARA, SCD, S100A8, TRIB3, DHRS3, SP1, TNFRSF1A, INSIG1,
ACTB, IL33R, SPARC, ADM, GSTA3, HSPE1, ME1, C3, ENC1, TNFSF10, DDIT4, HRAS, SLC2A1, NR4A1, NUPR1, HSPA8, ID1, ACSL1, HSPH1, CTSL, SLC7A5, HSPA4, CYP7A1, ABCA1, CXCL9,
MGP, PTEN, LCN2, CITED2, BTG2, CASP1, APAF1, COL3A1, THBS1, BDNF, PMAIP1, TGFB3, THBD, NDRG1, CDKN1C, DUSP6, NFKB2, PIK3R1, IDI1, FMO1, GADD45B, PRDX1, CTSD, ANGPTL4, CCN1,
ASS1, CYP11A1, TOP2A, IL5, STAR, TPM1, CASP6, ANXA1, CTSB, HGF, MGST1, GSTM3, TNFRSF11B, SQLE, NOX4, ANXA2, EPHX2, UGT1A6, APEX1, VLDLR, GSTA1, GSS, MAP2K1, FKBP4, CEBPA,
AURKB, PTTG1, CLDN1, SQSTM1, PPARGC1A, GSTO1, TGFBR2, GAPDH, PLAT, HMGCS2, MAPK9, PLAUR, WNT5A, SRXN1, SELENOP, FOXO1, NPM1, CCNB2, CD86, RAD51, PRKCB, SLC2A2, FGF2, HMGCR, NAMPT,
HSPA1B, CCL7, ID3, SCARB1, LBP, PRNP, S100A9, LHB, EIF4EBP1, HSP90B1, SLC40A1, ANXA5, KLF2, ANXA3, TIMP2, CCL11, RAF1, GBP2, FABP1, GHR, MT2A, CYP17A1, RXRA, IL1R2, HSPA9,
BIRC3, IL18, IFIT1, CCNE2, DNMT1, ARG1, E2F1, PDIA3, DGAT2, KLF4, ABCG2, TNFSF11, MARCKS, CTH, RSAD2, ACOX1, CX3CL1, ALDOA, ABCC4, CRP, BRCA1, PTK2, MCL1, LOX, SERPINB2,
TPM3, APOB, NCF1, EEF2, HSP90AB1, GOT1, ACOT1, LGALS3, SGK1, CCL4, CDC25B, PON1, CCL20, EGF, MBP, G6PD, TTR, HSD11B1, RRM2, TAGLN, AQP1, MAFF, HNF4A, ACTG2, FASN,
RGS2, LDHA, SRC, BUB1, CSF1, BMP2, KIF2C, CYP3A5, PSAT1, F2, FMO5, NGF, BCL6, ITPR1, CKS1B, ATP5F1B, IGFBP5, NRP1, UBE2C, DNAJA1, TGFA, CDKN2B, ADIPOQ, ACADM, UGT1A1,
TNFAIP2, CDH2, SLC7A11, MMP13, CYP2B6, PGK1, PHLDA1, PDGFRB, CASP2, TLR4, KIF23, RHOB, CFLAR, PLK2, LDHB, SOCS2, BNIP3, CASP4, CD40, CPS1, PRKCE, LITAF, PHGDH, DNMT3A, BMP4,
PPP1R15A, ORM1, NCF2, EDNRB, SMAD3, PDCD4, MAP2K6, MSH2, TF, PPBP, IL1R1, RARA, ALDH3A1, DNAJB4, PRDX2, LPIN1, IFRD1, B2M, GADD45G, FST, SOCS3, EMP1, SLC10A1, G6PC1, DUSP4,
MTOR, AURKA, FTH1, TLR2, C1S, CAPN2, IKBKB, CYP7B1, KIF20A, IGFBP4, ACAA2, TMPO, TXN, CD68, CYP26A1, CXCL5, CBR1, ENO1, PER1, GPNMB, PLPP3, FOSL2, TNFRSF12A, DNAJB1, CYP27A1,
CXCL14, S1PR1, F2R, MMP14, HSD3B1, TXNIP, EZR, KRAS, SLC16A1, MGMT, MUC1, COL18A1, PLA2G4A, TNFAIP3, HDAC1, NFIL3, CD74, AKR7A3, ABCB4, ALAD, IL1RN, UBC, XIAP, LIG1, NR1H4,
MMP1, ECH1, CYP19A1, GPAM, PTGS1, BAK1, UBD, PTP4A1, KRT18, DCN, KDR, DNAJB9, NR1H3, SMAD7, SDC2, HERPUD1, FABP5, TGM2, RAMP1, JUND, MGLL, MAP2K2, GZMA, GH1, HPRT1,
A2M, ZEB1, UGDH, TAT, PNRC1, SLC6A6, MCM7, ACTA1, GJB2, PLAU, GFAP, IL11, SLC20A1, GCH1, ATP2A2, IGFBP6, RPS19, EHHADH, AFP, FOSB, CDC25C, ATM, TYMS, SMAD2, ENPP2,
CDKN2A, PLA1A, SLC2A4, CALM1, BTG1, LIF, BHLHE40, HP, P4HB, HADH, TSC22D3, MAOA, UCP2, PF4, HSPB8, SDC4, PDGFRA, RPS6KB1, FBXO32, PDIA4, SFRP2, FGA, LGALS1, MCM2, IFIT3,
CFB, UGT2B17, HPGD, PPARD, KRT19, CISH, VNN1, MYH6, THRA, DIO2, IL12A, STC2, FYN, HBEGF, TUBA1A, GFRA1, TGM1, INSIG2, IGF2, UNG, MAPT, CHEK1, CYB5A, CD55, CBS,
SLC27A2, RPSA, ACSL3, SDS, BMAL1, USP18, CROT, ALAS1, S100A4, FMO2, CA2, MAF, SFPQ, CKS2, MXD1, GMNN, EIF5, CREM, APOA1, SULT2A1, FOXO3, MYBL2, LTB, VDR, APOA4,
GLRX, CCNF, NUSAP1, SERPINH1, CXCL11, ACACB, EGR2, TKT, RAC1, KLF6, ENO3, AIFM1, JAK1, MAP3K5, NINJ1, RELB, WEE1, MSMO1, ADIPOR2, CREBBP, FABP3, ABCB11, TFF1, SELP, FDPS,
MCM6, S100A10, DIO1, SMAD1, ECI1, PIM1, GGT1, FSHB, DUT, ALCAM, TNFAIP6, MAP1LC3B, GPX4, PSMA4, FOXA2, XRCC1, PLA2G2A, NFKBIB, SELENBP1, SPHK1, FEN1, CDT1, PDIA6, CD9, FOXQ1,
CDKN3, TNC, RGS16, AKAP12, CPT1A, NRG1, KLF9, CYP8B1, ACLY, HAL, ACADL, CD69, FLT1, MTHFD2, CAPN1, AQP3, HSD17B7, NFIX, NREP, RAD51AP1, PEX11A, CSRP3, ITGB1, HIPK2, KRT23,
IRS2, GATA3, BECN1, BBC3, TH, SESN2, SAT1, MAP2K3, TFPI, CYP2F1, ST3GAL1, PLIN2, CYBB, IDH1, PIGR, CTSH, POLD1, ATF2, ERRFI1, SLPI, CHUK, SNCA, TJP1, POU2F1, HDC,
ACKR3, PSMB5, LIFR, PDGFA, BAG3, CDKN2C, ARG2, EFNA1, BCL2L11, PRDX6, HSD17B4, CYP51A1, NFIB, AKR1D1, JAM2, PLD1, ATP1B1, NRTN, DBP, TRIB1, EEF1G, LMCD1, SPAG5, SRM, PIK3R3,
NME1, TIPARP, NOTCH1, EGLN3, ANPEP, ITGAM, CEBPD, SULT1E1, RAN, KRT15, EGR3, SOX9, CYP2C9, CCNG2, PSMA5, VCL, C1QB, STAT2, HSD17B2, SLC2A3, NID2, CSF2RB, HACL1, EIF2S2, HSF1,
THRSP, PSMB4, EFNB2, GSTM5, CPT1B, HELLS, PKM, CDH13, CNN1, ABCG1, MMD, TAP1, MGST3, IRF7, COMT, SPON2, PTK2B, COL5A1, INHBB, SELE, ACO1, COL4A1, GSN, PRC1, SLC4A4,
MAFK, TUBB2B, TGFBR1, THRB, ACP5, RIPK2, GDF10, CDC6, EEF1A1, GJB1, KLF10, SERPINE2, SERPINA7, PSMC2, ZBTB16, TARS1, NPPB, CDC42, MCM4, PMP22, TXN2, ARRDC3, CLDN7, PPL, BIRC2,
KEAP1, ACTG1, CDCA8, GPD2, SCP2, ACP3, DPP4, GCNT2, MKNK2, ACHE, CDK6, LMNA, MCM5, RRAD, STIP1, DES, UGCG, ABCC6, EIF2S1, ZBP1, VASN, TNS1, COQ8A, ACSL5, MYH7,
ITGA1, QSOX1, CEACAM1, PRKCZ, CFTR, PDGFB, TPI1, INSR, PAICS, FADS1, MAP3K1, FGF1, CDCA3, FHL2, DMBT1, KIF22, MBL2, ABCG5, SLC11A2, DDC, RUNX2, KLF5, MMP7, ADAMTS1, IGF2R,
TFDP1, MYH10, ETS2, CIRBP, PLK1, TAC1, ATP1A1, MAFB, GSTM4, SLC1A5, PSRC1, TSPAN8, CASP12, NR4A2, CES1, HAMP, SLC22A7, BOK, MET, GPAT3, RAMP2, CYP4B1, SDC1, NPPA, PLTP,
CYP26B1, SERPINA3, ADH4, GSTA5, S100A6, HSPA2, DUSP5, TSKU, BLNK, PPP3CA, CKB, BHMT, NAT2, FDFT1, ANP32A, SFTPB, SLC39A8, TUBB2A, AVPR1A, HES1, ELOVL6, NFKBIZ, ATP5F1A, GATA6, DHFR,
NR1D1, IL17A, SCPEP1, OLFM1, CFH, PAPSS2, LY6E, ACACA, RBP4, AOX1, ISG15, CTSE, NHERF1, NAP1L1, ZFP36L1, TRIP13, PER2, SLC30A1, MCM3, F5, AHSG, SLC27A1, MLPH, MMP12, GUSB,
BCL3, ALAS2, RFC3, IFNGR1, RGS4, FCGR2B, CHKA, CSRP2, PRL, FDX1, LTF, INS, DHCR7, GSTK1, PNPLA2, VWF, NEDD9, TCF4, RPS6, GAP43, EREG, LYN, CEBPG, SORD, CENPE,
RASD1, LRAT, RPA2, NET1, EIF2AK3, SLC22A1, UGT1A9, LIPC, LAMB3, APOC1, CAPG, PLK4, CSF1R, PHLDA3, MMP10, ADRB2, SPSB1, SFRP1, TOB1, CENPA, SIRT1, NPY, CHEK2, FGG, PHB1,
UHRF1, RAD50, CHPT1, EIF1, FGF21, PDZK1, ZYX, BST2, GCK, HSPA4L, LAMC2, VCAN, MME, EIF4E, AGR2, BCL10, PSMB8, PRIM1, SNAI2, HSD11B2, DIABLO, TSLP, SOD3, FADS2, FSTL1,
EP300, PLG, RORA, CKM, ESR2, TGIF1, CD80, PVR, CAMK2B, IL4R, CIDEA, PPARGC1B, PTPRC, DKK1, GDNF, JAK2, ITGA5, ETS1, COL12A1, LXN, SPON1, CELF2, RETSAT, CLDN4, GSTT2,
IL2RA, MAPKAPK2, GEM, TMSB10, PIK3R5, CSNK2A1, TALDO1, DAD1, C1QA, NRIP1, STAT5A, LCAT, RBL2, PSMD12, PFKL, ADH7, SORL1, PTN, P2RX4, GRINA, GULOP, MYLK, MIF, KPNA2, PLK3,
ADH1A, DUSP10, MVP, HTRA1, NFIA, RBP1, IL6ST, BAMBI, NOCT, IRF9, LEPR, TIMM17A, DEFB1, REN, CFD, SLC38A2, FBN1, PON2, SELL, LSS, RORC, NCAPD2, KRT17, SLC25A20, NOL3,
CD47, ID4, FMO3, VDAC1, SESN1, IHH, SLC25A25, SAA3P, ATP8B1, MX2, UCHL1, GAS2L3, APOBEC1, ACTC1, AHNAK, RUNX1, ALOX5, CDC34, CAVIN3, HSDL2, MYO5A, CTSS, RRM1, BRCA2, CHAC1,
CST3, MYB, IL24, CD24, CDH11, OLFML3, CIDEC, THY1, CALD1, PHEX, IFIT2, CRAT, SMC2, PTGES, TUBB, CPT2, SEC61A1, TMT1A, DDAH1, XPA, SOCS1, TNFSF14, ACO2, SLC25A30, FANCC,
FETUB, TUBA4A, CTSC, GAL, ACE, PKNOX2, ATF5, TUBB6, SLC7A7, STEAP4, LRG1, ST3GAL5, GRB10, LGALS3BP, ELF3, USP2, HMGB1, FGFR1, DHCR24, MAOB, SLK, GBP3, YWHAE, DGAT1, GPD1,
CYB5R3, BIK, SPC25, BNIP3L, PCK2, SLC22A5, SERPINA1, RBBP4, GRB2, FCER1G, PCSK6, AQP7, KRT14, MAP3K7, NFIC, PGD, RXRG, UPP1, LEF1, TNFRSF10B, AKR1C1, OAT, HIVEP2, DCLK1, IER2,
ISG20, IL7, BASP1, CDCA7, OTC, PSMC3, ARHGDIB, MT-CO2, ACSL4, AP3S1, PRKCD, ALDH8A1, ATF6, ABCC5, CLK1, COL5A2, HADHB, ALDH7A1, WNT4, NDRG2, KCTD12, ESM1, AGXT, ACTN1, GPC1,
FGB, SERINC3, SGMS1, HSD3B2, RPLP0, SLC2A5, KRT5, MX1, FABP2, APCS, HNF1A, NCOA1, PGR, BCL2A1, SYNPO, NCF4, C4B, PSMB10, KCNJ8, LSP1, RPS27L, SRGN, NR0B2, AKR1B10, EXOSC2,
TIMM10B, SPTLC2, MID1IP1, CRYL1, PLA2G7, CCNA1, ZWINT, RACGAP1, PROM1, PSMB9, ABCD3, PROS1, SLC29A1, CSTB, CYP4A11, INHBE, MRC1, IL2RB, ATP1B3, PDLIM1, CHORDC1, ILK, TNFSF9, HAS2, POSTN,
PSMC5, MYBBP1A, SMTN, ECM1, PKP2, FGL1, CES2, PKLR, ITGA6, ATRX, COX5A, SLCO2A1, CD8A, TFPI2, IL3, CAMK2A, ERN1, CTSK, SFN, BMP7, ACAT2, GATA4, MAP4, SIAH2, SNX10,
KLKB1, GCGR, CDK2AP2, SH3BP5, LY6D, PDK1, CD38, MT3, SERPINB5, HDAC2, KIF11, NR2F2, BMP6, NUCLEOLIN, SULT1C2, CDCA5, AS3MT, SLC34A2, TDO2, VCP, SAA4, PLPP2, IL12RB1, CXCL3, TUBB3,
CCR5, ALDH3A2, AK4, ERP29, OSGIN1, BUB1B, ITGA7, ATAD2, CFI, ITGB6, H3-3B, FUS, ITIH3, RPS6KA1, IER5, ANGPT2, E2F2, NSDHL, GINS2, CALCA, FBP1, FADD, RPL6, CENPM, HEXA,
CCN4, KLF13, CYP3A7, TFF2, REEP3, LMNB1, CCL17, PLSCR1, HNRNPU, IFI44, GYS2, LGALS8, PSMC6, CD4, FCGR2A, ABAT, SC5D, PHLDA2, POLE2, KLHL24, PECAM1, NFATC1, TNFRSF21, CD59, NQO2,
P4HA1, DAB2, MAT2A, ADCY6, CALCRL, KRT13, MMP11, RPS15A, CXCL16, FAM107A, PPIB, SPRR1A, ZEB2, UCP1, ART3, SEPTIN4, FGFR2, IL15, ORM2, PRSS8, PSMC4, ASF1B, CYP24A1, LY96, CCL8,
GNL3, PTMS, GJA4, ITGAV, OLR1, CDO1, EZH2, TERT, ERBB2, DNMT3B, GNB1, NOLC1, LUM, TMEM97, CCR7, TFF3, TSHB, ADORA1, KMO, SKP2, CDC25A, GAS6, NEK2, DNAJC3, IFITM3,
CCR2, ADORA2A, ITGB5, TCP1, ANLN, HHIP, PSMA7, MYL1, KITLG, PAK2, NGEF, MAP3K14, RPS21, REG3G, FAU, HBB, TBX3, HNMT, RFC5, DDB2, HIGD1A, CCT3, IDE, PSMB1, PC,
PAM, MCAM, UBE2I, PTPRF, TNFRSF1B, RND3, BRAF, CD3G, EHD3, PEMT, TANK, F13A1, DNAJA4, TPMT, NUDT1, NAT1, OCLN, CPE, OSMR, LAMB1, AZIN1, GLDC, GRB14, ARL6IP5, MAP3K6,
SPTBN1, ASPM, E2F8, NCOA2, GRN, PLIN5, JAG1, INHBC, AGTR1, FUBP1, SGK2, DHRS7, CACNA1D, ADAM17, PIR, FOXM1, ALDH6A1, PRDX3, OSM, PCP4, BNIP2, SLC23A2, SHMT1, CBFA2T3, DPYD,
MAD2L1, SNAI1, SCD5, MAP2K4, CA3, LTBR, SAA2, PPM1B, BDH1, H2AZ1, TRAF6, PPP1R10, EIF4A2, RGN, MAD1L1, PNP, MFGE8, HSD17B1, SOX4, AXIN2, IVL, CCT2, PDLIM7, ATP6V1A, SULF1,
ATP5F1E, MSLN, SLC19A2, DAXX, SDCBP, SLCO3A1, PCOLCE, CD48, RCAN2, EFNB1, DLGAP5, NEDD4L, KIF1B, HOMER1, EPCAM, PSMD11, COL5A3, TBX21, ARHGAP5, FRMD4B, CDV3, ITGB2, ROCK2, ACOX2, SMC4,
SRD5A1, ADRA1B, NR5A2, HMOX2, AMPD3, ALDH1A3, TNFRSF9, PML, EVI2A, INMT, FBXO30, LRRFIP1, ERCC6L, NFE2L1, KLF15, SPARCL1, S100A11, BCAT1, ACOT2, GUCY1A1, JUP, DNAJB6, HSD17B10, ASPH, PRMT1,
IFITM1, SORT1, SLC19A1, TSPO, DDX6, FGD4, ARNT, NNAT, FAM13A, ATP5PO, DLC1, CENPF, MCM10, ALDOB, PTGIS, SLC7A2, ANKRD1, PDE4DIP, BACH1, TINAGL1, CYP2D6, IFNB1, SLCO2B1, KRT10, ASL,
RHOU, BMP1, RPS3, AADAC, WDR1, PPP1R2, TENT5A, TOR3A, TCF19, AKT2, FHL1, REL, ATP2B1, DECR1, ARL3, PLLP, UBE2K, FABP6, PTHLH, COL6A2

Set: Hyperplasia
An abnormal increase in the number of cells in an organ or a tissue with consequent enlargement.. An abnormal increase in the number of (otherwise normal) cells in an organ or a tissue with consequent enlargement. (Experimental Factor Ontology, EFO_0000536)
Link: http://ctdbase.org/detail.go?type=disease&acc=MESH:D006965
